microRNA set: 4-trimethylammoniobutyraldehyde dehydrogenase activity (GO:0047105)
Species: Mus musculus
Database: miEAA, GO Annotations indirect mature

microRNAs (1):
mmu-miR-149-5p
